# Dravet syndrome

Organism: Mus musculus
Source: Alliance of Genome Resources disease annotations
Evidence codes: IEA electronic annotation; TAS traceable author statement

A developmental and epileptic encephalopathy characterized by onset of seizures that are usually refractory to treatment in the first year of life after normal early development and impaired psychomoter development starting around the second year of life that has material basis in heterozygous mutation in the SCN1A gene on chromosome 2q24.

Associated genes (11):
- Scn4a (sodium channel, voltage-gated, type IV, alpha): implicated via orthology, IEA based on para (Dme)
- Scn5a (sodium channel, voltage-gated, type V, alpha): implicated via orthology, IEA based on para (Dme)
- Scn9a (sodium channel, voltage-gated, type IX, alpha): implicated via orthology, IEA based on para (Dme), scn1lab (Dre)
- Scn1a (sodium channel, voltage-gated, type I, alpha): implicated, TAS (Scn1a<tm2.1Kzy>) PMID:23922229; TAS (Scn1a<tm1Wac>) PMID:16921370; TAS (Scn1a<tm1Wac>) PMID:22914087; 5 more | implicated via orthology, IEA based on SCN1A (Hsa), para (Dme), scn1laa (Dre), scn1lab (Dre)
- Cacna1a (calcium channel, voltage-dependent, P/Q type, alpha 1A subunit): implicated via orthology, IEA based on cacna1aa (Dre)
- Scn8a (sodium channel, voltage-gated, type VIII, alpha): implicated via orthology, IEA based on para (Dme)
- Scn10a (sodium channel, voltage-gated, type X, alpha): implicated via orthology, IEA based on para (Dme)
- Scn11a (sodium channel, voltage-gated, type XI, alpha): implicated via orthology, IEA based on para (Dme)
- Scn3a (sodium channel, voltage-gated, type III, alpha): implicated via orthology, IEA based on para (Dme), scn1lab (Dre)
- Scn2a (sodium channel, voltage-gated, type II, alpha): implicated via orthology, IEA based on para (Dme), scn1lab (Dre)
- Scn7a (sodium channel, voltage-gated, type VII, alpha): implicated via orthology, IEA based on para (Dme), scn1laa (Dre), scn1lab (Dre)

Identifier: DOID:0080422
Synonyms: DEE6; DEE6A; developmental and epileptic encephalopathy 6; developmental and epileptic encephalopathy 6A; Dravet syndromes; early infantile epileptic encephalopathy 6
Parent terms: is a infancy electroclinical syndrome; is a early infantile epileptic encephalopathy; is a autosomal dominant disease; is a developmental and epileptic encephalopathy; is a Myoclonic Epilepsies
